# septohypothalamic nucleus

Organism: Mus musculus (genes given as human orthologs)
Source: Harmonizome dataset Allen Brain Atlas Adult Mouse Brain Tissue Gene Expression Profiles
Set type: tissue
Association: gene-tissue associations by differential expression of gene across tissues
Measurement: gene expression by in situ hybridization

The term septohypothalamic nucleus refers to a group of cells located between the lateral septal nucleus and the anterior commissure in the mouse ( Paxinos-2001 ). Some authors regard it as part of the lateral septal nucleus ( Swanson-1998 ). (Uber Anatomy Ontology, UBERON_0019308)

High expression (991):
OR5I1, IDUA, LRRIQ4, SLC17A9, CLPB, GALNT2, MRPS11, KIRREL3, TSPAN4, FAM50A, CEP55, RUNX2, RABIF, SLC45A2, TAS2R42, LEO1, NPB, ADAMTS8, CASD1, PRPF40B, AGBL2, NECAB1, PYY, ZFYVE26, BTNL2,
CD38, ODF1, SZRD1, JAM3, PATL2, AADACL4, SATB1, JAK1, FAM53C, THBS2, ONECUT2, OOEP, CCDC27, SRD5A1, KLK12, EPPIN, H3C15, MLST8, IRF8, FRAT1, PGLS, PTPRH, GPR55, PNMA3, POLR1D,
HDGFL3, GOLGA7, CTDP1, KIDINS220, GML, PLAC8, GDPD3, TNFRSF14, UVSSA, GLT6D1, ALG9, SCN3A, TREM1, MOSMO, DDX50, ZFP64, RALGDS, EEIG1, NGFR, TKTL1, CNGA4, SPATA18, ZC4H2, DOK2, GPR65,
CACNA1G, CRYL1, PCDHB11, MEST, RPSA, ZNF394, LSM1, TP73, AGGF1, INSRR, CD79B, EBF2, SRSF1, PRPF38A, ASCL1, SMIM5, DNAJC17, RNF215, LIMK1, TMPO, PTPRS, COX19, ALDH18A1, RFTN1, DNTT,
PDGFRA, RFXANK, POSTN, IPO9, ARHGEF16, MUC15, LOC730159, QPCTL, FBRSL1, TBX2, MRGPRG, MPZL1, TP53INP1, GRPEL2, VKORC1L1, SRA1, XIRP1, DCLRE1C, ARHGAP27, CRB1, SEC61G, TPO, INS, GPX5, WNT7A,
IFI44L, CEP295, NEO1, KISS1R, C5, GLOD4, FGFRL1, CIMAP1A, SLC25A29, CHAC1, RXFP3, PLXNB3, PLD5, PROM1, CD300LB, SLC35F4, TEX10, LY86, LINS1, DENND6A, AGL, SPAG7, ETNPPL, IFRD1, ATXN7L3B,
DRC4, HCAR1, SERAC1, ANKRD27, SLCO1B3, TDRD1, SMURF2, KCNK16, ZNF296, FERMT1, MAGEL2, YWHAG, LGALS12, GSTM2, HAS2, PHYH, BARHL2, GTF2H4, NKAPD1, SLC1A5, PKN2, SYT4, FHL1, GPR17, KLHL21,
DNAH10, CA9, C12orf60, SGMS1, SERPINB9, NAA35, EPHX2, CCDC180, NRP2, FNDC9, ARHGAP23, KCTD20, TSLP, OR7C1, ID4, MMP20, ZSCAN20, NTRK1, ERP27, SERPINB13, CPSF4, AMIGO1, PDLIM5, ZNF667, HEXD,
CSF1, TTC12, GNPNAT1, SLC30A5, NUDT14, CTH, PCNX3, NXPH2, UBE2Z, IQCF5, CCDC177, MAU2, SIX3, CHRNA2, FAM185A, ELF1, NNAT, C14orf180, CASP4, TRIM40, RAB3B, APOA1, DDX55, SPACA3, IGSF5,
C1orf162, TICAM1, MARCHF7, PABPN1, ZMYND10, KLHL36, SEM1, SLC15A4, CD300LG, TNFRSF8, GRK5, RALYL, EGFL8, DCTN4, H2BW2, OLIG1, ZBTB10, ARVCF, ZNF846, NOTO, TRAPPC14, ZMYND15, S100G, WDR6, DSG2,
CNN2, QTRT1, VEZF1, CASP6, TGDS, CCL17, NOB1, CES3, OR2T8, CDCA4, NXT2, TRAF3IP2, C14orf39, SYNPO2L, DNAI4, E2F5, SDC3, TMOD3, FUCA2, PPT1, SOX2, GUF1, TRPC4, BANK1, NUP205,
LILRB4, PATZ1, E2F3, TRIM21, BRF2, NFATC3, GTF2H3, LANCL3, OR51D1, KANK1, FOXJ2, FMO2, NEIL1, FANCL, MMP12, IBSP, SNTG1, ADHFE1, PCED1B, SH3BGRL, DENND1B, ACE2, HPF1, PCSK2, RIPOR2,
NXPE2, BIRC2, ZMYM3, ZNF292, CHD8, KLHDC8B, BAHCC1, PLEKHA3, TARBP2, WBP1, ERAP1, MUSK, NTSR2, FBXO21, LIPK, MFSD1, UNC5D, CTRL, DDX17, CEP57L1, F8, ANKRD17, OVGP1, APOBR, C7,
TMEM179B, POLE, TGFB2, GABRG1, PISD, AGER, POLQ, PFAS, CIB4, TEKT3, REG4, CDK2, ASB9, MICALL1, SACK1A, CREB5, TAS1R3, AGBL3, ZDHHC9, HSF5, PPP6C, EIF2AK2, XPO1, FAM169A, FLT3LG,
ZPR1, RILPL2, INSYN2A, MEIOB, LTO1, BRDT, PILRA, GPR153, CRAMP1, SPSB2, ERG, GLDN, TIFA, MACO1, TBC1D16, GRTP1, CLK2, POLR2K, CSN2, LRRC46, APOLD1, GRPR, OSBPL9, RER1, CIMAP1C,
SAR1A, RPS6KA4, RBIS, SPATA24, PEA15, ABCB4, AGBL4, UGT2B17, DBN1, DISC1, ALMS1, CCDC6, CD84, GATA1, SERPINA7, ALPK1, WDR33, ZNF280C, SLC29A3, LENG9, CPNE3, TAF6, PLPP7, SLC44A2, VIT,
ATAD3A, TMEM164, RHBG, MTHFS, CGA, DCHS1, COL22A1, FBXO36, CLIC4, TM7SF3, SSBP4, NMT1, ATP1B4, NKTR, ALDH4A1, MSRB3, CERS4, ELFN1, CNMD, ZNF423, FKBP10, PEX12, CACNA2D2, SCAP, ANGPTL7,
RAPGEF3, DNAAF9, LPAR1, KIF3A, IL17RD, GNL3L, MAGOHB, PRKG2, UMPS, TCF3, NMUR2, GNA14, SESN3, TM4SF20, CCDC15, RIBC2, BIRC3, HTR2C, LZTS1, HMGB4, CD300LD, SYT8, MFSD2A, WT1, SLC44A1,
DLK1, SGSM1, PHC1, TGFBR1, KIAA1328, CSPP1, PRKCSH, FAP, PTPDC1, TOB1, BEX4, ATG4A, PSAPL1, ASB7, OPTC, ULK3, EEF1D, PIERCE2, HES1, C4orf33, OPALIN, ASTN1, ZNF689, ZNF286A, CCL25,
MYD88, SLC13A1, MCAM, CNTLN, ZDHHC12, HERC6, ARHGEF39, IDH2, SNX10, XKR9, TSNAXIP1, ZIC5, ORMDL1, SRPK3, XCL1, ATF1, ZSWIM5, FANCD2OS, GBX1, HPSE2, SMNDC1, PTGES3L, SLC1A7, MED9, URGCP,
FZD6, SNCAIP, ZNF521, SRSF3, XIRP2, CEMIP2, OR4D5, XPR1, ITGAM, EPS8L2, ALG6, TRPS1, DNAH2, PHEX, PHF13, GYPC, SPMAP2L, TSR2, NALCN, TXNDC2, CCNC, ASCC3, SUCO, HPS1, QNG1,
ARFGEF2, ALOX15, SOX12, ITGA11, CEP170, ARID5A, GNB3, POLL, LUC7L2, ACOX1, HSPA13, SH2D7, TYW2, SSMEM1, SYT10, CFAP161, ZSWIM7, SSUH2, CTPS1, CYP21A2, LYPD4, PTPN11, DNAJB9, SH3GL3, ARMC10,
CFAP65, TRMT1, AKNAD1, IL36R, MAJIN, GPX1, DKK2, BAG2, CLIP2, ADAM29, OSER1, NMRAL1, ZFP82, GSX1, ITPK1, IP6K2, DRC1, BCL10, CERS5, RHBDL3, CIMAP2, PPWD1, FAM110A, MSLN, FTSJ3,
PCDHA11, CCNK, LAMA4, ENTPD8, GJB3, SLC25A10, HNRNPC, MST1, TSPAN33, RNPEP, SRPK2, SNX24, ZCCHC12, TP53, ARHGAP17, XCR1, ANKRD16, C9orf85, PIGK, PCDHA2, POPDC3, PAPPA2, KLHL22, CSRNP3, CNOT9,
NDST1, BMP10, ACSM2A, MTHFD2L, SPMIP10, CYP24A1, BRIP1, TRHDE, ALOXE3, PLEKHA8, UTP15, KCTD21, TATDN3, ANKFN1, ACVRL1, TMEM81, UHRF2, CLEC12A, NUP160, CYP2J2, HOXB4, VAPB, HAUS6, DYDC2, PRRT4,
NT5C3A, CCAR1, HJV, NEU3, NUP214, C19orf44, URI1, TEN1, MAGI3, ECT2, SLC41A3, GAMT, LRRC43, CEBPA, SUPT6H, UTS2, BMP4, C1orf54, GLRA2, FBXL13, RBM19, ZNF251, TXNDC17, ADH4, SGCD,
MESP1, ZDHHC17, ZDBF2, MUSTN1, TFDP1, KNL1, COA8, HOXA3, SMYD1, BTBD6, CEP128, ADRA2B, RSPO1, PPP1R14C, MAP3K11, EOMES, COL11A2, GOLGA4, CDHR4, GSDMA, CD300LF, MTOR, POU2F3, SLC12A1, CSRP2,
BTG4, LAMA3, ALDOB, KMT5B, TMEM150C, GNG4, SUB1, TBPL2, EID2B, SIGIRR, C1QTNF3, RAPSN, KLRD1, FGD5, ANKRD13D, SRPX2, SCGB3A2, RNASE9, OR8H1, ZDHHC18, DZIP3, DICER1, RPS23, SETDB1, IQCH,
MYRF, GTPBP4, PIAS4, CSF3R, CFAP20, SUPV3L1, RAVER1, PPM1N, GC, CSRP1, PRSS21, NTAQ1, HOXD10, NPHP3, RASGRP2, BTLA, CWH43, HOXB3, TTBK2, DDR1, PHC3, CDK5, POLR2C, PACC1, COL18A1,
DUSP10, MYBL1, SPTLC2, CARD11, S100A6, GABRG3, AKNA, ZFHX3, KDM2A, TFR2, DOP1A, RAB9A, CCER1, NKAIN2, PTPN2, ZBTB1, HTR1A, ECI1, ACTR1A, IZUMO3, TULP3, ARHGAP4, SPATA31G1, ALCAM, DYNLRB2,
H1-6, BPTF, LPAR5, AATF, DONSON, OXSR1, L1CAM, ENTPD1, TRO, ZNF383, TMC6, GPR15, REV3L, TMEM212, GNB4, UTP18, SERPINA5, ZNRF4, TP53BP1, AK5, IL10RB, MAP3K1, TLR2, U2SURP, KISS1,
SLC26A1, FYB1, GPR146, ATOSB, C6orf118, GBX2, IGSF6, TMEM238, GABRR2, NUDT16, AMD1, GABRA3, GIMAP4, SFPQ, FRMPD2, CLEC4M, NR2F2, RALGAPA1, IGFBPL1, ATP13A5, TBX6, CLCN1, PHLPP1, ANAPC1, LCN8,
PJVK, HNF1A, SURF4, EBPL, LMOD3, TBK1, AVEN, MRPL41, TSPAN15, N4BP2L1, RORB, MTM1, LY9, KCNMB1, PSTPIP2, FREM2, MXD3, CCDC78, NLGN3, ERCC6L, BAG4, NTN4, C1orf52, KLKB1, MZF1,
SLC6A3, SLC39A7, FGF14, LRRC15, CHST7, RXFP2, IL10, YLPM1, EPB41L4A, OPRM1, TEKT1, HMGN1, OR13J1, CHST3, AGO2, CACNG5, PLCD3, DDX24, BRWD1, SH3BP5L, LRFN3, RP2, TNFSF15, PECR, HEMGN,
KRIT1, SAMD7, PRKACB, ILK, SNX33, TYMS, ASB15, TTLL9, MLF1, NDP, VPREB3, IL1B, BLCAP, ITGA10, LRFN5, CFAP74, MBD5, SARDH, ECE2, AR, DNAI3, DSCAM, NCOA5, MAGEE2, AHCTF1,
ATG9B, KDM5A, ZNF551, RBM14, PLAC1, DYNC2LI1, NUBPL, SELE, MTCH1, PGRMC1, MDC1, PBDC1, PEX2, USP34, PRIM1, PRPF38B, AS3MT, LTBP1, PCDHB3, OBSCN, SPAG4, APOBEC4, HADH, SLC37A1, SEMA5A,
HNRNPH3, ATG16L2, ICA1L, TCEA2, C1D, PARP12, PEG3, P2RY6, PLPP5, BCL2A1, GNRH1, PDX1, BEX1, LSM10, GOLGA5, OR4C45, TDRD7, MED11, AKR7A2, TMEM176A, SH3BP2, OCM, FUT7, SAP18, MINDY4,
GNAI2, SNX6, RECQL5, PLXDC2, ZNF839, CYP4F22, POLK, ABRACL, USP30, ZBTB35, BNC1, TREM2, CHRAC1, SLC7A5, SFXN1, VSIG2, FAM120C, ASPA, LOC100652824, IL36A, SOX9, MID2, GNAT3, PTBP2, NELL1,
NLRP9, SPAG8, GLG1, RNF186, GALNT16, MTNAP1, CDH5, RPS6KA2, SEC61B, MCUB, ISG20, FAM227B, DNAJB8, NRP1, HAP1, ACIN1, GSTP1, B3GALT1, LY6G5B, CEBPG, MARCHF9, LYPD3, MALSU1, LTAP1, WDR43,
DSC2, CANX, PTH, CD82, EEF2KMT, POLM, USP37, UBAC1, CACNA2D4, PTCHD3, ACOT12, EEF1B2, OAS3, MEIG1, EPHX3, ALK

Low expression (600):
HNRNPH2, CIAPIN1, VNN1, PDPN, CDV3, ATP5MC1, CD96, NR6A1, ABCB6, CASP14, NOBOX, ARHGAP15, MRPS24, NFIB, CA5B, MGST3, PMS2, SLC36A3, ZNF326, LARP6, GTPBP3, IDI1, FILIP1L, ECM1, MME,
HOXB9, TMEM87A, DDX56, SMCR8, TCF23, BRCC3, ZC3HAV1L, CALU, SLC28A2, SLC60A2, FDXACB1, YOD1, SLC25A37, MTCH2, RBPMS2, TMEM139, HOXC13, RPS6KA6, NUFIP2, DCPS, LRRC14B, WEE1, MRPL53, RTN2, DND1,
HSPB6, IGFBP6, MLEC, IL4I1, C1R, RNF167, FIBIN, SVOPL, LRRN4CL, IKBKB, FAAP24, BAIAP2L1, DCUN1D1, DMGDH, RXFP4, SIRT5, BMP5, TOMM40L, CCL21, CPN2, TMEM143, DHX38, CRLF1, CEP85, PPP4R3B,
TRIM72, SYTL1, LRCH4, PTGIR, EPG5, DCP2, IGSF3, GNA13, ISM1, FNIP2, OR13D1, COMMD5, TLX3, HYLS1, NKAP, POC5, TSC22D2, MBLAC2, FOXRED2, MROH6, PLEKHO1, SAMD15, C8orf58, ADAM32, CENATAC,
ROBO2, SCFD2, DAPL1, FITM2, LRRC66, PSMB9, MOB3C, COXFA4L3, MYLK4, FAM78A, KASH5, FHIP1A, SCNN1B, HDDC2, FOXP3, HPS6, C8B, TPT1, CORO1A, TBX19, SLC26A6, ZNF277, TDRD9, GPX6, TMEM217,
APOA4, DOK4, ZIK1, FGF5, BFAR, TPX2, TEDC2, METRNL, ZNF174, NIFK, MARCHF2, CRP, RNF112, DAZAP2, DCAF17, C11orf86, STARD13, RHOH, NTNG2, SIRT3, TRIM14, MICU1, MFSD6L, C2orf76, ARSA,
PARP14, ARHGAP44, ZDHHC13, A4GNT, GLMP, RXRB, CCDC127, CRTAM, SLC2A3, C2orf80, SCUBE3, PSMD10, FCER1A, GCM1, HOXD12, CNGA1, PELI2, SLC29A4, SMC1A, WARS2, CBY2, SI, TMEM230, PLK1, ZNF217,
WDR18, PATL1, PXMP4, RAB39A, PTPN22, KRT25, GHSR, ATP2A3, C1QL4, PRDX4, PRR32, ABCC10, ABCC1, SNRPB2, TMEM60, PRXL2C, LSMEM1, ACOT4, PWP1, TRMT5, ECSIT, MKNK2, RAP1GAP2, GPR183, CCDC33,
HOXD1, CSRNP1, GLRX2, BTK, PPFIA1, DDX20, PAX5, SIAH3, DENND1C, FCGBP, ENDOV, SLC13A4, BBLN, SAMD10, YES1, CSNK2B, POU2F1, CD40, OAS1, EVC2, FEM1A, CARNS1, KCTD14, TERB1, NRCAM,
PSMB7, GATAD2A, NVL, TMEM135, EMILIN2, LEFTY1, ORC6, HAGH, MMS22L, PXN, STX19, PGBD1, ZSCAN30, NMNAT1, RBFA, POLR2J, ICA1, AK3, SPICE1, ZNF558, WDR62, PDE6B, NDUFS4, POFUT1, ZNF382,
UBE2W, NDUFA8, CHMP2B, UNC50, TAX1BP1, MEF2B, GTF2F2, DAXX, XPA, KCTD18, RNF126, SVIL, RARA, PYCR1, DAB2IP, ERCC6L2, STN1, KCNJ11, NKPD1, HMOX2, TIGD5, PKLR, NIM1K, MRC2, MRPS18B,
RBKS, PCIF1, GRIPAP1, BCL7B, SLC4A10, UBE2B, CD70, FBXW5, STAB2, ASGR1, MCM9, AGXT2, PGBDF, CRIPT, TRIM10, ICAM4, TMEM62, MGARP, TTC23, HLCS, UBA3, MIEN1, PIWIL4, STK35, ZNF672,
SERTAD3, TEX2, DIABLO, TEP1, TRMT10A, SIX1, SH3TC1, AP4B1, TNKS2, KDM8, CLTRN, SULT2B1, GUK1, MYBPHL, SLC30A8, SCGB1A1, OAZ2, NXN, TEPSIN, FGB, MAPKAPK3, TNFSF12, ROMO1, CFL1, OSBPL7,
MRPS18C, FBXO46, DHDH, S100A1, RGP1, MYO5A, ZKSCAN3, NEUROD1, MRPS35, NOAZFP, INCA1, SLC25A53, ZNF426, SFTPD, TMEM37, EXTL3, SMARCC1, SNAP23, TXNDC15, CDKN2AIP, ANKMY1, ADAD1, KATNIP, NDUFAF3, TASL,
ZDHHC8, PARP16, CAD, ARHGAP22, CGAS, PGAP6, LRIG2, SALL2, ABCA5, CCDC174, TBC1D31, FAM124B, NECAB3, XK, GORAB, THEM6, CPN1, RIT1, TTF2, PSMB8, LETM1, ACOX2, OSGIN2, TRIM54, RTN4RL2,
BFSP2, VSIG8, AIMP1, LRRC39, SDSL, MPDU1, THG1L, MRPS25, ZNF260, EMILIN3, MFAP4, OTUB2, PPHLN1, SYCE3, RBMX, BRAT1, S1PR4, MRGPRX1, TRIM68, CCDC8, SELENOT, OR51T1, LACTB, MRPL18, TNMD,
APAF1, CYP4F12, NAIF1, PDHA1, COASY, GLE1, SLC25A36, HTR3B, HECW2, FNTB, MAD2L1BP, ATP6V0A4, METTL15, FOXR2, ANXA1, PTER, CMKLR1, CASS4, TOMM22, IKZF5, SPRY1, SLC25A41, PRPF8, A1CF, CCR1,
ARL14, C1orf56, RASL11B, WDR70, LSG1, TXNL4A, ZBTB18, FLNC, RNASE2, PEX10, NXPE3, SLC17A7, LCAT, C1orf216, INTS6L, IL5, ADGRF3, SRGAP2, MRPS21, TM4SF4, LYRM1, G6PC2, SMIM1, SUN2, MIOS,
ITIH4, HTR7, CLN6, ZNF526, CYB561A3, FBXO43, BLZF1, IRF4, PLCZ1, DPM3, KCNRG, DCLK1, OSGEPL1, LRG1, MOSPD1, RAP1B, NUDT5, TEX12, RMC1, TRAPPC1, ATP7B, GLRX3, PELI3, GNG3, MPZ,
MTX1, PIGO, TRAPPC2, SPATA3, COL8A1, SNX12, CELSR2, QRFPR, FDXR, TMEM45A, NR1D1, SAA1, NAA15, TRIM25, HNRNPA2B1, CAMK1D, ZFAT, NUDT12, LIN7B, UBE2R2, GNMT, SLC4A1, GARIN5B, CD226, CPEB1,
SCYL1, ALKBH4, TET3, HSD3B2, KCNA10, CD40LG, TMEM106A, ANGPTL6, EIF2AK3, CXCR2, BABAM1, ZDHHC11, PCDH9, PTPRA, ZNF106, B3GNT4, CCDC198, SYCN, TMEM184C, BUD23, AGTPBP1, POLR1B, CHPF, CFD, FOXO4,
IFNG, DTX3L, MAGEA10, DNAJB14, ANAPC11, MUC5B, GTF3C4, AHNAK2, RAD52, THAP12, SLC10A3, NXNL2, SCMH1, CCDC88A, ARL8B, BICD1, VTI1A, HOXC5, PHLDA2, SACK1F, ARMH3, STRA6, PIRT, JAKMIP2, ACADL,
REN, IL12A, RIBC1, SUGCT, NEK9, KRT80, ABTB2, PLAA, SIPA1L3, AQP11, CHCT1, PELP1, ACSM3, NOTCH1, MBTD1, MPP3, DNAJC12, CCDC73, NAA20, ALG1, C6orf47, TBX22, PTGR1, RTBDN, FGG,
ZNF8, DIPK2A, ATG4B, SPTY2D1, FOXI2, FOXF1, ARMC7, MAGEB18, CREM, LYST, OR6A2, GTPBP10, TBC1D23, YTHDF1, THOC7, CENPL, ATXN7L3, MRPL20, ENPP1, MRPL55, THNSL1, SGF29, PPP2CA, ADPRHL1, SEC11A
